# cellular response to phosphate starvation (GO:0016036)

Organism: Homo sapiens
Source: miEAA, GO Annotations indirect mature

microRNAs (25):
- hsa-miR-1251-3p
- hsa-miR-5189-3p
- hsa-miR-4713-5p
- hsa-miR-92b-3p
- hsa-miR-513a-3p
- hsa-miR-6814-5p
- hsa-miR-375-3p
- hsa-miR-7-5p
- hsa-miR-320b
- hsa-miR-455-3p
- hsa-miR-3606-3p
- hsa-miR-150-5p
- hsa-miR-493-3p
- hsa-miR-32-5p
- hsa-miR-2116-3p
- hsa-miR-205-5p
- hsa-miR-532-3p
- hsa-miR-6818-3p
- hsa-miR-382-5p
- hsa-miR-6796-3p
- hsa-miR-365a-3p
- hsa-miR-365b-3p
- hsa-miR-92a-3p
- hsa-miR-513c-3p
- hsa-miR-155-5p
